# steroid hormone binding

Organism: Rattus norvegicus
Source: Gene Ontology annotations
Aspect: molecular function
Evidence codes: IDA direct assay; IEA electronic annotation; IPI physical interaction; ISO sequence orthology; ISS sequence or structural similarity

Binding to a steroid hormone.

Genes annotated directly (7):
- Atp1a1 (ATPase Na+/K+ transporting subunit alpha 1): enables, ISO
- Atp1a2 (ATPase Na+/K+ transporting subunit alpha 2): enables, IDA (has input ouabain; occurs in cardiac muscle cell) PMID:17442282; IEA; ISO
- Esr2 (estrogen receptor 2): enables, IPI with 17beta-hydroxy-5alpha-androstan-3-one, estrone 3-sulfate, 5alpha-androstane-3beta,17beta-diol, estriol PMID:9048584
- Gper1 (G protein-coupled estrogen receptor 1): enables, ISS; ISO
- Nr3c1 (nuclear receptor subfamily 3, group C, member 1): enables, ISS; ISO
- Rela (RELA proto-oncogene, NF-kB subunit): enables, ISO
- Sult2b1 (sulfotransferase family 2B member 1): enables, IEA; ISO

Identifier: GO:1990239
Parent terms: is a steroid binding; is a hormone binding
